Organism: Homo sapiens
Source: Enrichr library Rare Diseases AutoRIF ARCHS4 Predictions
Set type: genes associated with a disease
Resource: https://amp.pharm.mssm.edu/geneshot/

Genes (200):
ABCA7, ACAP1, ACP4, ADAM8, AKNA, ANAPC2, ANGPTL6, ARAP1, ARHGAP30, ARHGAP4, ARHGAP45, ARHGDIA, ARHGEF1, ARHGEF18, ATP2A3, ATXN2L, ATXN7L3, B3GALT4, BAX, BLK, C20orf204, CACTIN, CARD11, CARM1, CARMIL2,
CCDC88B, CD19, CD37, CD48, CD70, CD79A, CFAP410, CHERP, CIMAP1A, CIMAP1B, CLUH, CMTR1, CNOT3, CORO1A, CRTC2, CSNK1D, CSNK1G2, CTB-60B18.10, CTU2, CYTH1, DBNL, DCAF15, DENND1C, DENND4B, DHX37,
DIAPH1, DMPK, DNASE1L2, DNM2, DOK3, DUS1L, E4F1, EBI3, EFHD2, EHBP1L1, ELF4, EME2, EML3, FBRS, FCER2, FMNL1, FSCN2, FZR1, GAK, GATAD2A, GGA3, GGCX, GLI4, GMIP, GNB2,
GPR179, GPSM3, GRK2, GRK6, HCLS1, HDAC10, HLA-A, HLA-B, HNRNPL, IFFO1, IL21R, IRF3, JMJD8, KHSRP, KLF13, KLF16, LAPTM5, LCP1, LENEP, LONP1, LSP1, MAP3K12, MAP4K1, MCCD1, MED16,
MFSD12, MKNK2, MOB3A, MOGS, MSLNL, MTA2, MYO1G, MYO9B, NADK, NBEAL2, NCF1, NCF1C, NDOR1, NFKB2, NLRC5, NRROS, NTN3, NUP210, OGFR, OR6L2P, P2RY11, PACS1, PAQR4, PBX2, PEX39,
PHRF1, PIK3CD, PIK3R6, PPAN-P2RY11, PPP1R9B, PPP6R1, PRMT2IP, PSD4, PTBP1, PTK2B, PTPN6, RAB11FIP3, RAB35, RABL6, RAC2, RAPGEF1, RASAL3, RAVER1, RCE1, REXO1, RNF225, RP11-330H6.5, RPS6KA1, RTEL1-TNFRSF6B, SASH3,
SBF1, SEMA4A, SEPTIN9, SETD1A, SF3A2, SH3BP1, SHKBP1, SIPA1, SLC38A10, SMCR8, SPSB2, ST3GAL2, ST6GAL1, STAT6, SUN2, SYMPK, SYNGR2, SYVN1, TAS1R3, TCIRG1, TFEB, TGFB1, TIGD5, TMC5, TMC6,
TNFRSF13B, TNFRSF8, TRABD, TRAPPC10, TRAPPC14, TRIM28, TYK2, U2AF2, UBALD2, UNC13D, UNC93B1, UPF1, VASP, WAS, WFIKKN1, WIPF1, XAB2, XXBAC-BPG246D15.9, ZNF276, ZNF324, ZNF446, ZNF646, ZNF740, ZNF79, ZNF865

Set: Pili annulati
